Organism: Homo sapiens
Source: Harmonizome dataset HMDB Metabolites of Enzymes
Set type: metabolite
Association: protein-metabolite associations by manual literature curation
Measurement: association by literature curation

Genes (80):
ATP8B3, ATP8B4, PIGA, ATP10A, PITPNM1, PLCG2, PITPNC1, ATP8B2, PLSCR3, PIGH, PLCB4, ATP11B, PIK3CD, PLCH1, PLCB3, CAVIN2, PIGF, PLEKHA8, PIGG, ATP11A, ATP8A2, PIGS, PIGY, ATP10D, PTDSS2,
PITPNM3, PLSCR4, PLCB2, PLSCR1, ACAP1, TPTE2, PIGQ, PIP4P1, PLCXD2, PLCD4, PISD, PITPNM2, PIK3CA, PITPNA, PREX1, ASAP1, PLCB1, INPPL1, PIK3CB, PLCD3, PIGL, PIGX, ATP11C, ATP10B, PIGT,
ATP8A1, PIK3C3, ATP8B1, PIGV, PLSCR5, PLTP, PIGM, PLCXD1, PIP4P2, PIGC, PLCXD3, PLCD1, PIGB, PLCZ1, PIK3CG, PTEN, PLCG1, PLCH2, PLCE1, PIGW, INPP5D, PIGU, PLA1A, PLSCR2, PTDSS1,
PIGZ, PIGN, PITPNB, PIGO, ATP9A

Gene list: PI(20:0/16:0)
Link: http://www.hmdb.ca/metabolites/HMDB09866
